FOXA1 (Homo sapiens): relations recorded in MSigDB transcription factor motif sets

FOXA1 controls expression of A1BG; A2M; ABCF2; ABI1; ACACA; ACIN1; ACSM3; ACVR1; ADAM15; ADAMTS10; ADAMTS14; ADARB2; ADGRB2; ADGRB3; ADGRL2; ADO; ADPRM; ADTRP; AFF3; AHI1; AHNAK; AHSG; AKT2; AKT3; AKTIP.
FOXA1 controls expression of ALDH1A2; ALDH9A1; ALG10; ALOXE3; ANGPTL1; ANKRD13B; AP1S2; APC; AR; ARHGAP32; ARHGAP44; ARHGAP45; ARHGEF2; ARHGEF38; ARHGEF6; ARID1B; ARPP21; ARRB2; ASB4; ASB5; ASCL1; ASCL2; ASCL4; ASPN; ASXL1.
FOXA1 controls expression of ATOH1; ATOH8; ATP1B4; ATP2A2; ATP2C1; ATP4A; ATXN7L1; ATXN7L2; B3GALT2; B4GALT2; BABAM2; BAIAP2; BAMBI; BANP; BBX; BCAS1; BCL11A; BCL11B; BCL6; BCL9L; BDH1; BEND6; BEST3; BHLHE22; BIN3-IT1.
FOXA1 controls expression of BLNK; BLOC1S2; BMF; BMP5; BOK; BPIFB2; BPTF; BRCA1; BRD3; BRIP1; BRPF1; BRS3; BTG1; BUB3; BZW2; C14orf119; C16orf89; C1QA; C1orf122; C1orf131; C1orf43; C4orf19; C5; C6orf62; C8B.
FOXA1 controls expression of CA14; CA3; CACNA2D3; CACNG2; CADM1; CADM2; CADM3; CALCA; CALCOCO1; CALD1; CBFB; CBX6; CCDC117; CCDC30; CCIN; CCN1; CCN2; CCNO; CCSER2; CD19; CD68; CDC25A; CDC42EP3; CDH10; CDH12.
FOXA1 controls expression of CDH6; CDK14; CDKN1A; CELF4; CEP15; CEP70; CER1; CFB; CHCHD7; CHD2; CHD6; CHN2; CHRDL1; CHRM1; CILK1; CITED1; CITED2; CLDN2; CLDN8; CLUH; CLUL1; CMKLR2; CNOT11; CNPPD1; CNTN1.
FOXA1 controls expression of CNTNAP2; CNTNAP4; COL13A1; COL2A1; COLGALT2; CP; CPA6; CPEB3; CPN1; CPNE1; CRABP2; CREB3L1; CREB5; CRH; CRY2; CSAD; CSF2; CSF3; CSRNP3; CTCF; CTDSP1; CYP26B1; CYP2A7; CYP7A1; DCDC1.
FOXA1 controls expression of DCT; DCTN1; DDX17; DDX6; DENND2B; DENND2D; DHX29; DHX30; DIPK2B; DLG2; DLGAP4; DMD; DMRT2; DNAJC22; DNASE2B; DOCK9; DRD3; DSC1; DSCAM [PMID 16009131]; DTX2; DUSP1; DUSP10; DUSP6; DUSP8; E2F1.
FOXA1 controls expression of EBF2; ECI1; EDA; EDN2; EDRF1; EFNA1; EFNA5; EGFL7; EGR2; EHF; ELAVL4; ELF4; ELF5; ELL; EMCN; EML1; EML3; EMSY; ENHO; ENTPD3; ENTPD7; EP300; EPHA7; EPN2; EPS8L2.
FOXA1 controls expression of ERBB3; ERG; ERRFI1; ESAM; ESR1; ESRP2; EVA1A; EYA1; EYA2; F9; FABP1; FABP4; FAM13C; FAM180A; FAM210A; FARP1; FBXL9P; FBXO11; FBXW11; FCGBP; FCHSD2; FERD3L; FEZF2; FGA; FGF13.
FOXA1 controls expression of FGF14; FGF20; FGF9; FGFBP3; FGL1; FHDC1; FIGN; FIRRM; FLRT1; FLRT3; FOSB; FOXA2 [PMID 11763995]; FOXB1; FOXD3; FOXJ3; FOXN1; FOXN3; FOXP1; FOXP2; FRMD4A; FSTL1; G6PC1; GAB2; GABARAPL1; GABRA2.
FOXA1 controls expression of GABRB1; GABRE; GADD45B; GAL3ST4; GALNS; GARRE1; GAS2L2; GAST; GATA6; GBX2; GCNT2; GEMIN4; GFRA1; GIPR; GJB4; GLP2R; GNAO1; GNAZ; GNPAT; GOLGA1; GOLGB1; GOLPH3L; GP2; GPLD1; GPM6A.
FOXA1 controls expression of GPR150; GPR37; GPRC5C; GRB7; GRHL1; GRID2; GRIK1; GRIK2; GSC; GTF2A1; GTF3C1; GUCY2C; H1-0; H1-2; H1-4; H1-5; H2AZ2; H2BC5; HABP2; HAND2; HAPLN1; HAVCR1; HCAR1; HCAR2; HCAR3.
FOXA1 controls expression of HCRTR2; HDGF; HESX1; HID1; HIP1R; HIVEP3; HMCN1; HMGN2; HNF4A; HNF4G; HNRNPUL1; HOMER2; HOXA10; HOXA11; HOXA3; HOXA6; HOXB3; HOXB8; HOXC11; HOXC13; HOXC4; HOXC6; HOXD4; HPSE2; HR.
FOXA1 controls expression of HS3ST5; HSF2; HSPB2; HTR1B; ID1; ID2; IER3; IGFALS; IGFBP1; IKZF2; IKZF3; IL10; IL11RA; IL16; IL18; IL4; IL5RA; IMP3; ING3; INHBA; IP6K2; IQGAP2; IRAG2; IRS1; IRS4.
FOXA1 controls expression of IRX5; IRX6; ITGA3; ITIH1; ITIH6; ITM2B; ITPA; ITPKB; ITPR3; JADE1; JADE2; JAG1; JAM3; JARID2; JPH1; JPH4; JUNB; KANK2; KCMF1; KCNIP3; KCNIP4; KCNJ13; KCNJ2; KCNK16; KCNK4.
FOXA1 controls expression of KCNQ5; KCNRG; KCTD15; KDM6A; KIF13A; KIRREL1; KIRREL3; KLF12; KLF3; KLF3-AS1; KLF5; KLF6; KLF7; KMT2A; KRT17; KRT222; KRT77; KTN1; KYAT1; LAGE3; LBX1; LCP2; LDB1; LEMD2; LENG9.
FOXA1 controls expression of LGI1; LGI2; LGSN; LHFPL1; LHX9; LINC00314; LINC00474; LINC01101; LINC02873; LINC03122; LMO3; LONRF3; LRP5; LRRC17; LRRTM3; LTBP1; LUC7L; LVRN; LY6G6E; LZTS2; MAB21L1; MAB21L2; MAB21L3; MACROD2; MACROH2A1.
FOXA1 controls expression of MAF; MAGI1; MAP2K3; MAP2K7; MAP3K13; MAPK10; MAPK3; MAPRE3; MARCHF3; MARCHF5; MASP1; MASP2; MATN4; MBD6; MCC; MCTP2; MED25; MEF2C; MEIS1; MEIS2; METTL18; MFSD13A; MGAT4B; MGLL; MGP.
FOXA1 controls expression of MGST1; MIDEAS; MITF; MMRN2; MPPED2; MPZL2; MSI2; MSTN; MTFP1; MTREX; MUSK; MXI1; MYL1; MYLK; NAV3; NBR2; NCAM1; NCDN; NDP; NDST2; NDUFB8; NEBL; NECTIN1; NEFM; NEIL3.
FOXA1 controls expression of NEK6; NEK8; NEO1; NEUROD1; NEUROD2; NFATC4; NFE2L3; NFIA; NFKBIE; NHERF1; NIM1K; NIPBL; NKAPD1; NKD1; NKX2-2; NMNAT2; NOL4L; NOS3; NOVA1; NPEPL1; NPSR1; NPVF; NPY; NPY4R; NR0B2.
FOXA1 controls expression of NR1D1; NR2F2; NR4A1; NR6A1; NRAS; NRG1; NRXN3; NSD1; NSD3; NSG2; NTN1; NTN4; OAT; OGT; OMD; OMG; OMP; ORMDL3; OSBPL2; OSR2; OTP; OTX2; OVOL2; PABIR1; PACSIN3.
FOXA1 controls expression of PAFAH1B3; PAG1; PAGR1; PAICS; PAIP2; PALMD; PATL1; PCBP1; PCDH11X; PCDH11Y; PCDH17; PCSK2; PDCD4; PDE3B; PDE4D; PDE6H; PDGFRA; PDK2; PDLIM2; PDYN; PEX16; PEX5L; PHAF1; PHEX; PHF20L1.
FOXA1 controls expression of PHOX2B; PI4KB; PIAS1; PIK3C2A; PIP4K2B; PITRM1; PITX2; PLA2G10; PLA2G1B; PLAG1; PLEKHA5; PLXNA2; PNMA1; PNRC1; POGZ; POLD4; POU4F1; POU4F3; PPAT; PPP1CB; PPP1R1B; PPP1R9B; PPP2R2A; PPP2R2B; PPP2R3A.
FOXA1 controls expression of PPTC7; PRDM1; PRDX5; PRELP; PRICKLE3; PRKAG1; PRMT3; PRMT8; PROC; PRR22; PRR34; PRSS2; PRSS35; PRX; PSMA1; PSMC3IP; PTCH1; PTGER2; PTGR3; PTPN22; PTPRG; PTPRR; PTTG2; PUM2; PURA.
FOXA1 controls expression of PURG; PWWP3B; PYM1; QRICH1; RAB11B; RAB35; RAB5A; RAB5B; RAD21; RAD23A; RBFOX1; RBKS; RBM11; RBM39; RBM47; RBP3; RBPJL; RD3; REEP4; REPS2; RERE; RETREG2; RFX3; RFX4; RGMA.
FOXA1 controls expression of RGS3; RHBDD2; RHOXF2; RIT2; RNF146; RNF149; RNF44; RNMT; ROBO3; ROBO4; ROM1; RPE65; RPS6KB1; RREB1; RTL3; RTL9; RTN1; RXRB; SARM1; SCG3; SCML1; SCO1; SCUBE3; SDK2; SDR16C5.
FOXA1 controls expression of SELENBP1; SELPLG; SEMA3A; SEMA3C; SEMA4C; SEMA5B; SEMA6A; SERPINA1 [PMID 2786140]; SERPINA6; SERPINF1; SESN3; SETD7; SFTPB; SFTPC; SGK1; SGK3; SH3BP5L; SHC3; SHROOM2; SIM1; SIPA1L2; SKAP1; SKIDA1; SLC10A7; SLC12A1.
FOXA1 controls expression of SLC13A1; SLC14A1; SLC16A2; SLC22A2; SLC25A16; SLC29A1; SLC38A3; SLC38A4; SLC39A7; SLC39A8; SLC43A2; SLC44A1; SLC4A11; SLC6A1; SLC6A14; SLCO1A2; SLCO2A1; SLIT3; SLITRK2; SLITRK6; SMAD5; SMAD6; SMARCA2; SMOC1; SMPX.
FOXA1 controls expression of SNAP25; SNCB; SNCG; SNX25; SOBP; SORCS3; SOSTDC1; SOX14; SOX15; SOX17; SOX2; SOX4; SOX5; SP4; SPAG8; SPDEF; SPIB; SPMIP6; SPRY1; SREK1; SRGN; SRPK2; SRSF6; SSH3; STAG2.
FOXA1 controls expression of STAP1; STAT5B; STOML2; SUN5; SVIL; SYN3; SYNE2; TAF15; TAF2; TAF5L; TAFA1; TAGLN2; TAOK3; TAPBP; TBC1D32; TBX4; TBXAS1; TCF21; TCF4; TCF7L1; TCF7L2; TEAD1; TEAD4; TENM1; TENT5C.
FOXA1 controls expression of TET2; TF; TFAP2D; TFAP4; TFDP2; TFEC; TFF2; TGFB3; TGFBR1; TGIF1; TGM4; THAP11; THRA; TIMP4; TJP1; TLCD5; TLE1; TLE3; TLE4; TLL1; TM7SF3; TMCC1; TMED10; TMEM115; TMEM182.
FOXA1 controls expression of TMEM185A; TMEM208; TMEM209; TMEM243; TMEM97; TMOD3; TMOD4; TNMD; TNR; TOB1; TPI1; TPMT; TPP2; TRIB1; TRIM37; TRIM44; TRIM54; TRIOBP; TRMT112; TRPC4AP; TRPS1; TSC22D3; TSHB; TSHZ2; TSHZ3.
FOXA1 controls expression of TSPAN7; TUBA1A; TUG1; TWIST1; TWIST2; TYRO3; UBALD2; UBASH3A; UBE2B; UBE2H; UHRF2; ULK1; UNC13D; UNG; UTP25; VAX1; VEZF1; VGLL1; VSIG2; VSNL1; VTN [PMID 12441652]; WASHC3; WBP2; WBP2NL; WDR44.
FOXA1 controls expression of WDR82; WNK4; WNT4; WNT5A; WRN; XPO4; YIPF7; YRDC; YWHAG; ZBTB18; ZBTB37; ZDHHC14; ZEB2; ZFHX3; ZG16; ZHX2; ZIC1; ZIC4; ZIC5; ZMYND8; ZNF282; ZNF395; ZNF436; ZNF462; ZNF485.
FOXA1 controls expression of ZSWIM8.
FOXA1 has its expression controlled by AR; BACH1; BACH2; CDC5L; CRX; E4F1; ESRRA; FOXN1; GATA1; GATA3 [PMID 37269932]; GATA6; HLF; HNF1A; HNF4A; HOXA5; IRF1; JUN; LEF1; LMO2; MAZ; NHLH1; NR3C1; PAX2; PITX2; REPIN1.
FOXA1 has its expression controlled by RXRA; SOX9; SPI1; STAT5A; STAT6; TCF3; TCF4; TFCP2; VDR; ZEB1; ZHX2.